Organism: Homo sapiens
Source: GenCC gene-disease validity submissions

Genes (1):
- CCDC32 (coiled-coil domain containing 32): moderate (autosomal recessive, ClinGen) PMID:32307552 PMID:35451546; moderate (autosomal recessive, Illumina) PMID:32307552 PMID:35451546; strong (autosomal recessive, G2P) PMID:32307552 PMID:35451546

Disease: cardiofacioneurodevelopmental syndrome
Identifier: MONDO:0030873
